microRNA set: mitochondrion (GO:0005739) (part 1 of 2)
Species: Homo sapiens
Database: miEAA, GO Annotations indirect mature

microRNAs (2448):
hsa-miR-4789-5p, hsa-miR-1227-3p, hsa-miR-4731-3p, hsa-miR-6868-3p, hsa-miR-6509-5p, hsa-miR-6884-3p, hsa-miR-548au-5p, hsa-miR-550b-3p, hsa-miR-924, hsa-miR-7106-5p, hsa-miR-548as-5p, hsa-let-7g-3p, hsa-miR-1229-3p, hsa-miR-519d-3p, hsa-miR-6846-3p, hsa-miR-1296-3p, hsa-miR-1915-3p, hsa-miR-4677-3p, hsa-miR-216b-3p, hsa-miR-3922-3p, hsa-miR-4766-5p, hsa-miR-4711-3p, hsa-miR-518e-5p, hsa-miR-4685-3p, hsa-miR-7113-5p,
hsa-miR-4449, hsa-miR-3928-5p, hsa-miR-5698, hsa-miR-210-5p, hsa-miR-1183, hsa-miR-3921, hsa-miR-145-3p, hsa-miR-378c, hsa-miR-5591-3p, hsa-let-7f-5p, hsa-miR-1252-3p, hsa-miR-1295b-3p, hsa-miR-136-5p, hsa-miR-505-3p, hsa-miR-3908, hsa-miR-5705, hsa-miR-4793-3p, hsa-miR-371b-5p, hsa-miR-625-5p, hsa-miR-4772-3p, hsa-miR-138-1-3p, hsa-miR-6866-3p, hsa-miR-139-3p, hsa-miR-3692-5p, hsa-miR-1248,
hsa-miR-4764-5p, hsa-miR-548o-3p, hsa-miR-320d, hsa-miR-6879-5p, hsa-miR-6127, hsa-miR-4670-3p, hsa-miR-4706, hsa-miR-6823-5p, hsa-miR-6735-3p, hsa-miR-6770-5p, hsa-miR-126-3p, hsa-miR-767-5p, hsa-miR-6828-3p, hsa-miR-6851-5p, hsa-miR-589-5p, hsa-miR-596, hsa-miR-506-3p, hsa-miR-3974, hsa-miR-1225-3p, hsa-miR-378a-5p, hsa-miR-4528, hsa-miR-7152-5p, hsa-miR-6746-5p, hsa-miR-100-3p, hsa-miR-599,
hsa-miR-595, hsa-miR-5100, hsa-miR-3152-5p, hsa-miR-6512-3p, hsa-miR-4452, hsa-miR-3074-3p, hsa-miR-454-3p, hsa-miR-6869-5p, hsa-miR-6129, hsa-miR-100-5p, hsa-miR-665, hsa-miR-8084, hsa-miR-4278, hsa-miR-3675-5p, hsa-miR-6887-3p, hsa-miR-582-5p, hsa-miR-6812-5p, hsa-miR-4640-5p, hsa-miR-4695-5p, hsa-miR-1226-3p, hsa-miR-6762-3p, hsa-miR-3142, hsa-miR-6805-3p, hsa-miR-4485-5p, hsa-miR-6766-5p,
hsa-miR-4700-3p, hsa-miR-526a-5p, hsa-miR-3691-3p, hsa-miR-4538, hsa-miR-514a-5p, hsa-miR-550a-3p, hsa-miR-191-5p, hsa-miR-5195-3p, hsa-miR-937-3p, hsa-miR-625-3p, hsa-miR-6857-5p, hsa-miR-548ac, hsa-miR-660-3p, hsa-miR-5681b, hsa-miR-4682, hsa-miR-6728-3p, hsa-miR-299-5p, hsa-miR-548m, hsa-miR-3146, hsa-miR-4718, hsa-miR-6511b-3p, hsa-miR-193b-3p, hsa-miR-676-5p, hsa-miR-19b-3p, hsa-let-7b-5p,
hsa-miR-6785-5p, hsa-miR-18b-5p, hsa-miR-6722-5p, hsa-miR-548ao-5p, hsa-miR-4720-3p, hsa-miR-6788-5p, hsa-miR-4700-5p, hsa-miR-6770-3p, hsa-miR-4797-3p, hsa-miR-6842-5p, hsa-miR-8061, hsa-miR-8074, hsa-miR-548b-5p, hsa-miR-4790-5p, hsa-miR-605-5p, hsa-miR-1247-5p, hsa-miR-4276, hsa-miR-374c-5p, hsa-miR-548al, hsa-miR-4803, hsa-miR-6831-5p, hsa-miR-5692a, hsa-miR-5194, hsa-miR-1910-5p, hsa-miR-3714,
hsa-miR-3187-3p, hsa-miR-647, hsa-miR-4293, hsa-miR-4720-5p, hsa-miR-5187-5p, hsa-miR-6516-5p, hsa-miR-6890-3p, hsa-miR-6762-5p, hsa-miR-4537, hsa-miR-4523, hsa-miR-4463, hsa-miR-4709-3p, hsa-miR-634, hsa-miR-219a-1-3p, hsa-miR-1285-3p, hsa-miR-6727-3p, hsa-miR-148a-3p, hsa-miR-548aj-3p, hsa-miR-3128, hsa-miR-301b-3p, hsa-miR-4522, hsa-miR-2110, hsa-miR-6843-3p, hsa-miR-92b-3p, hsa-miR-514b-5p,
hsa-miR-3622a-5p, hsa-miR-935, hsa-miR-4295, hsa-miR-548g-5p, hsa-miR-183-5p, hsa-miR-5089-3p, hsa-miR-5580-5p, hsa-miR-8066, hsa-miR-1234-3p, hsa-miR-874-3p, hsa-miR-1537-5p, hsa-miR-548at-5p, hsa-miR-6750-3p, hsa-miR-4733-5p, hsa-miR-4739, hsa-miR-3145-5p, hsa-miR-199a-3p, hsa-miR-4423-5p, hsa-miR-4673, hsa-miR-4724-3p, hsa-miR-6787-3p, hsa-miR-520e-3p, hsa-miR-520c-3p, hsa-miR-483-3p, hsa-miR-5581-3p,
hsa-miR-6505-3p, hsa-miR-6886-3p, hsa-miR-3912-3p, hsa-miR-200b-3p, hsa-miR-143-3p, hsa-miR-3940-3p, hsa-miR-4507, hsa-miR-6500-5p, hsa-miR-1295a, hsa-miR-7110-5p, hsa-miR-6502-3p, hsa-miR-591, hsa-miR-6794-5p, hsa-miR-6756-5p, hsa-miR-892a, hsa-miR-6757-3p, hsa-miR-188-5p, hsa-miR-519e-3p, hsa-miR-6739-5p, hsa-miR-5588-5p, hsa-miR-633, hsa-miR-6071, hsa-miR-8065, hsa-miR-371a-3p, hsa-miR-4660,
hsa-miR-4446-5p, hsa-miR-4748, hsa-miR-8485, hsa-miR-483-5p, hsa-miR-1306-5p, hsa-miR-122-5p, hsa-miR-3155a, hsa-miR-6819-3p, hsa-miR-936, hsa-miR-939-3p, hsa-miR-451b, hsa-miR-3681-3p, hsa-miR-382-3p, hsa-miR-3646, hsa-miR-425-5p, hsa-miR-8073, hsa-miR-29b-2-5p, hsa-miR-676-3p, hsa-miR-4796-5p, hsa-miR-5587-3p, hsa-miR-4259, hsa-miR-29a-3p, hsa-miR-4493, hsa-miR-508-5p, hsa-miR-455-5p,
hsa-miR-548s, hsa-miR-4773, hsa-miR-938, hsa-miR-30a-3p, hsa-miR-524-5p, hsa-miR-4662b, hsa-miR-4323, hsa-miR-6508-3p, hsa-miR-8072, hsa-miR-1247-3p, hsa-miR-203a-3p, hsa-miR-6813-3p, hsa-miR-6800-5p, hsa-miR-1911-3p, hsa-miR-6876-3p, hsa-miR-137-3p, hsa-miR-182-5p, hsa-miR-2392, hsa-miR-4711-5p, hsa-miR-1238-3p, hsa-miR-6722-3p, hsa-miR-4256, hsa-miR-3134, hsa-miR-6801-5p, hsa-miR-708-5p,
hsa-miR-6776-3p, hsa-miR-450b-5p, hsa-miR-3929, hsa-miR-4494, hsa-miR-6752-3p, hsa-miR-548av-5p, hsa-miR-6814-5p, hsa-miR-3941, hsa-miR-1468-3p, hsa-miR-6758-5p, hsa-miR-1304-3p, hsa-miR-510-3p, hsa-miR-4274, hsa-miR-4315, hsa-miR-432-3p, hsa-miR-1284, hsa-miR-6740-5p, hsa-miR-3667-3p, hsa-miR-154-5p, hsa-miR-3136-3p, hsa-miR-597-3p, hsa-miR-222-3p, hsa-miR-5002-3p, hsa-miR-1915-5p, hsa-miR-6126,
hsa-miR-4694-5p, hsa-miR-7851-3p, hsa-miR-10a-5p, hsa-miR-3168, hsa-miR-3158-3p, hsa-miR-6793-5p, hsa-miR-328-5p, hsa-miR-3171, hsa-miR-4643, hsa-miR-6507-3p, hsa-miR-1306-3p, hsa-miR-4743-5p, hsa-miR-6718-5p, hsa-let-7a-2-3p, hsa-miR-1206, hsa-miR-7702, hsa-miR-10b-3p, hsa-miR-7845-5p, hsa-miR-585-3p, hsa-miR-609, hsa-miR-383-5p, hsa-miR-203b-5p, hsa-miR-8087, hsa-miR-4283, hsa-miR-4665-5p,
hsa-miR-1-5p, hsa-miR-4768-5p, hsa-miR-6736-5p, hsa-miR-6733-3p, hsa-miR-4641, hsa-miR-4316, hsa-miR-5589-5p, hsa-miR-2355-5p, hsa-miR-526b-5p, hsa-miR-3976, hsa-miR-370-5p, hsa-miR-548ay-5p, hsa-miR-6767-3p, hsa-miR-3682-3p, hsa-miR-600, hsa-miR-5585-3p, hsa-miR-363-5p, hsa-miR-3175, hsa-miR-519b-3p, hsa-miR-6787-5p, hsa-miR-4699-5p, hsa-miR-29c-3p, hsa-miR-5190, hsa-miR-155-5p, hsa-miR-550a-5p,
hsa-miR-4477b, hsa-miR-4654, hsa-miR-4675, hsa-miR-3189-3p, hsa-miR-5003-5p, hsa-miR-205-3p, hsa-miR-6888-3p, hsa-miR-1185-1-3p, hsa-miR-190b-5p, hsa-miR-5589-3p, hsa-miR-325, hsa-miR-7112-3p, hsa-miR-411-5p, hsa-miR-3689a-3p, hsa-miR-4429, hsa-miR-656-5p, hsa-miR-548x-5p, hsa-miR-1179, hsa-miR-3619-3p, hsa-miR-3924, hsa-miR-6131, hsa-miR-3619-5p, hsa-miR-6738-5p, hsa-miR-3160-5p, hsa-miR-7107-5p,
hsa-miR-548l, hsa-miR-4294, hsa-miR-4714-5p, hsa-miR-3972, hsa-miR-7161-3p, hsa-miR-6842-3p, hsa-miR-644a, hsa-miR-6734-5p, hsa-miR-31-3p, hsa-miR-30e-3p, hsa-miR-6749-3p, hsa-miR-6871-5p, hsa-miR-885-5p, hsa-miR-548d-3p, hsa-miR-521, hsa-miR-98-5p, hsa-miR-202-3p, hsa-miR-125b-2-3p, hsa-miR-7975, hsa-miR-374a-5p, hsa-miR-485-3p, hsa-miR-759, hsa-miR-410-3p, hsa-miR-4486, hsa-miR-374b-3p,
hsa-miR-2681-5p, hsa-miR-628-3p, hsa-miR-6783-5p, hsa-miR-7153-5p, hsa-miR-4741, hsa-miR-4793-5p, hsa-miR-2117, hsa-miR-3652, hsa-miR-3943, hsa-miR-330-5p, hsa-miR-422a, hsa-miR-1911-5p, hsa-miR-519b-5p, hsa-miR-4786-3p, hsa-miR-548bb-5p, hsa-miR-1227-5p, hsa-miR-5702, hsa-miR-6752-5p, hsa-miR-128-2-5p, hsa-miR-7160-3p, hsa-miR-613, hsa-miR-7705, hsa-miR-4769-5p, hsa-miR-378i, hsa-miR-122b-5p,
hsa-miR-142-3p, hsa-miR-4686, hsa-miR-3942-3p, hsa-miR-4319, hsa-miR-6763-5p, hsa-miR-6876-5p, hsa-miR-3173-5p, hsa-miR-3938, hsa-miR-1207-5p, hsa-miR-520f-5p, hsa-miR-3529-5p, hsa-miR-3678-3p, hsa-miR-499a-3p, hsa-miR-574-5p, hsa-miR-631, hsa-miR-3920, hsa-miR-33b-5p, hsa-miR-4426, hsa-miR-3670, hsa-miR-520h, hsa-miR-34b-3p, hsa-miR-6797-3p, hsa-miR-181c-5p, hsa-miR-4285, hsa-miR-6737-5p,
hsa-miR-519e-5p, hsa-miR-487a-3p, hsa-miR-6076, hsa-miR-766-5p, hsa-miR-3121-5p, hsa-miR-520g-3p, hsa-miR-561-5p, hsa-miR-4764-3p, hsa-miR-3117-5p, hsa-miR-4450, hsa-miR-548i, hsa-miR-671-3p, hsa-miR-211-5p, hsa-miR-6820-3p, hsa-miR-4500, hsa-miR-4468, hsa-miR-889-3p, hsa-miR-3156-3p, hsa-miR-409-3p, hsa-miR-3611, hsa-miR-6887-5p, hsa-miR-4422, hsa-miR-4534, hsa-miR-765, hsa-miR-6791-3p,
hsa-miR-376c-5p, hsa-miR-4303, hsa-miR-6870-5p, hsa-miR-548aj-5p, hsa-miR-621, hsa-miR-3649, hsa-miR-630, hsa-miR-192-3p, hsa-miR-192-5p, hsa-miR-6729-5p, hsa-miR-523-5p, hsa-miR-3187-5p, hsa-miR-2467-3p, hsa-miR-1228-5p, hsa-miR-4498, hsa-miR-6816-3p, hsa-miR-3149, hsa-miR-4652-5p, hsa-miR-2276-5p, hsa-miR-4425, hsa-miR-151b, hsa-miR-3180, hsa-miR-657, hsa-miR-4735-3p, hsa-miR-5094,
hsa-miR-1268a, hsa-miR-133b, hsa-miR-3688-3p, hsa-miR-5009-3p, hsa-miR-943, hsa-miR-767-3p, hsa-miR-4749-3p, hsa-miR-4524b-3p, hsa-miR-6803-3p, hsa-miR-320c, hsa-miR-103b, hsa-miR-27a-3p, hsa-miR-2114-5p, hsa-miR-941, hsa-miR-7154-5p, hsa-miR-586, hsa-miR-3913-5p, hsa-miR-1193, hsa-miR-6742-3p, hsa-miR-6835-3p, hsa-miR-3713, hsa-miR-6514-5p, hsa-miR-1283, hsa-miR-873-5p, hsa-miR-20a-5p,
hsa-miR-4483, hsa-miR-6513-5p, hsa-miR-224-5p, hsa-miR-129-5p, hsa-miR-662, hsa-miR-6839-3p, hsa-miR-4509, hsa-miR-4715-5p, hsa-miR-320e, hsa-miR-4747-5p, hsa-miR-216a-5p, hsa-miR-18a-5p, hsa-miR-5011-5p, hsa-miR-382-5p, hsa-miR-6505-5p, hsa-miR-8053, hsa-miR-5196-5p, hsa-miR-668-3p, hsa-miR-3140-5p, hsa-miR-194-3p, hsa-miR-6837-5p, hsa-miR-4733-3p, hsa-miR-146b-5p, hsa-miR-656-3p, hsa-miR-6895-5p,
hsa-miR-4307, hsa-miR-15b-5p, hsa-miR-208b-5p, hsa-miR-3617-3p, hsa-miR-26a-5p, hsa-miR-22-5p, hsa-miR-181c-3p, hsa-miR-6715b-3p, hsa-miR-6807-3p, hsa-miR-4756-3p, hsa-miR-5006-5p, hsa-miR-146b-3p, hsa-miR-548ba, hsa-miR-6802-5p, hsa-miR-4801, hsa-miR-30b-3p, hsa-miR-146a-5p, hsa-miR-4742-3p, hsa-miR-376c-3p, hsa-miR-3183, hsa-miR-3119, hsa-miR-4527, hsa-miR-4517, hsa-miR-2909, hsa-miR-6793-3p,
hsa-miR-1470, hsa-miR-8088, hsa-miR-624-5p, hsa-miR-4497, hsa-miR-4502, hsa-miR-376b-3p, hsa-miR-127-3p, hsa-miR-7162-5p, hsa-miR-9-3p, hsa-miR-4659b-3p, hsa-miR-4715-3p, hsa-miR-3973, hsa-miR-6781-3p, hsa-miR-4263, hsa-miR-3124-5p, hsa-miR-29b-3p, hsa-miR-6826-3p, hsa-miR-3190-5p, hsa-miR-520d-3p, hsa-miR-4697-5p, hsa-miR-211-3p, hsa-miR-892c-3p, hsa-miR-877-5p, hsa-miR-4735-5p, hsa-miR-1538,
hsa-miR-2681-3p, hsa-miR-4485-3p, hsa-miR-3126-3p, hsa-miR-4510, hsa-miR-4650-5p, hsa-miR-4690-5p, hsa-miR-518d-5p, hsa-miR-99b-5p, hsa-miR-5196-3p, hsa-miR-7848-3p, hsa-miR-4692, hsa-miR-378e, hsa-miR-513c-3p, hsa-miR-1296-5p, hsa-miR-4512, hsa-miR-3191-3p, hsa-miR-5699-5p, hsa-miR-548at-3p, hsa-miR-4638-5p, hsa-miR-4318, hsa-miR-4644, hsa-miR-4786-5p, hsa-miR-6816-5p, hsa-miR-635, hsa-miR-6831-3p,
hsa-miR-556-5p, hsa-miR-302f, hsa-miR-3684, hsa-miR-4659b-5p, hsa-miR-3689e, hsa-miR-548t-5p, hsa-miR-466, hsa-miR-4688, hsa-miR-5692c, hsa-miR-744-3p, hsa-miR-151a-5p, hsa-miR-6782-5p, hsa-miR-452-3p, hsa-miR-3910, hsa-miR-1255b-5p, hsa-miR-4693-3p, hsa-miR-6846-5p, hsa-miR-3140-3p, hsa-miR-3606-5p, hsa-miR-6510-5p, hsa-miR-1251-3p, hsa-miR-4297, hsa-miR-1224-3p, hsa-miR-6825-5p, hsa-miR-5588-3p,
hsa-miR-6715a-3p, hsa-miR-6074, hsa-miR-149-3p, hsa-miR-4781-5p, hsa-miR-6786-5p, hsa-miR-6824-3p, hsa-miR-181b-3p, hsa-miR-3658, hsa-miR-1199-5p, hsa-miR-452-5p, hsa-miR-4763-3p, hsa-miR-384, hsa-miR-543, hsa-miR-5192, hsa-miR-34c-5p, hsa-miR-4694-3p, hsa-miR-4508, hsa-miR-758-5p, hsa-miR-4484, hsa-miR-3918, hsa-miR-4317, hsa-miR-320a-3p, hsa-miR-3147, hsa-miR-3125, hsa-miR-641,
hsa-miR-6829-5p, hsa-miR-6778-3p, hsa-miR-4749-5p, hsa-miR-2278, hsa-miR-6879-3p, hsa-miR-4712-3p, hsa-miR-548aa, hsa-miR-4751, hsa-miR-4501, hsa-miR-3065-5p, hsa-miR-93-5p, hsa-miR-4300, hsa-miR-3613-5p, hsa-miR-298, hsa-miR-301a-3p, hsa-miR-4689, hsa-miR-6882-3p, hsa-miR-548aq-3p, hsa-miR-6894-3p, hsa-miR-3131, hsa-miR-3621, hsa-miR-1539, hsa-miR-6798-3p, hsa-miR-27b-5p, hsa-miR-6504-5p,
hsa-miR-372-5p, hsa-miR-6503-5p, hsa-miR-2861, hsa-miR-4727-5p, hsa-miR-619-3p, hsa-miR-642b-3p, hsa-miR-548v, hsa-miR-498-5p, hsa-miR-4727-3p, hsa-miR-6845-5p, hsa-miR-548az-3p, hsa-miR-3689b-3p, hsa-miR-569, hsa-miR-1282, hsa-miR-6778-5p, hsa-miR-99b-3p, hsa-miR-934, hsa-miR-376a-5p, hsa-miR-30c-1-3p, hsa-miR-6757-5p, hsa-miR-5682, hsa-miR-135a-3p, hsa-miR-4269, hsa-miR-4776-5p, hsa-miR-5088-3p,
hsa-miR-4446-3p, hsa-miR-552-5p, hsa-miR-6890-5p, hsa-miR-3130-5p, hsa-miR-4530, hsa-miR-185-5p, hsa-miR-516b-5p, hsa-miR-6510-3p, hsa-miR-4732-5p, hsa-miR-627-3p, hsa-miR-5584-5p, hsa-miR-7161-5p, hsa-miR-3200-5p, hsa-miR-4496, hsa-miR-504-5p, hsa-miR-4266, hsa-miR-23b-5p, hsa-miR-195-5p, hsa-miR-5708, hsa-miR-3622b-3p, hsa-miR-1180-3p, hsa-miR-4671-3p, hsa-miR-4476, hsa-miR-6769a-5p, hsa-miR-876-3p,
hsa-miR-4795-5p, hsa-miR-335-5p, hsa-miR-3170, hsa-miR-450b-3p, hsa-miR-6892-3p, hsa-miR-125b-5p, hsa-miR-4437, hsa-miR-7849-3p, hsa-miR-542-3p, hsa-miR-1226-5p, hsa-miR-942-3p, hsa-miR-335-3p, hsa-miR-181a-2-3p, hsa-miR-548ab, hsa-miR-5187-3p, hsa-miR-125a-5p, hsa-miR-379-3p, hsa-let-7b-3p, hsa-miR-19a-3p, hsa-miR-449b-5p, hsa-miR-4777-5p, hsa-miR-373-5p, hsa-miR-570-3p, hsa-miR-181d-5p, hsa-miR-4488,
hsa-miR-4777-3p, hsa-miR-4736, hsa-miR-3663-3p, hsa-miR-4536-3p, hsa-miR-1229-5p, hsa-miR-3914, hsa-miR-1914-5p, hsa-miR-4791, hsa-miR-3145-3p, hsa-miR-4804-5p, hsa-miR-193b-5p, hsa-miR-1304-5p, hsa-miR-95-5p, hsa-miR-549a-3p, hsa-miR-4491, hsa-miR-3159, hsa-miR-300, hsa-miR-3605-5p, hsa-miR-5091, hsa-miR-4646-3p, hsa-miR-3616-3p, hsa-miR-5582-5p, hsa-miR-6838-3p, hsa-miR-617, hsa-miR-518a-5p,
hsa-miR-495-3p, hsa-miR-6868-5p, hsa-miR-5088-5p, hsa-miR-4746-3p, hsa-miR-548p, hsa-miR-604, hsa-miR-148b-3p, hsa-miR-4687-3p, hsa-miR-28-5p, hsa-miR-1537-3p, hsa-miR-6855-5p, hsa-miR-548az-5p, hsa-miR-140-3p, hsa-miR-6504-3p, hsa-miR-6797-5p, hsa-miR-3144-3p, hsa-miR-4676-3p, hsa-miR-4642, hsa-miR-5000-3p, hsa-miR-1238-5p, hsa-miR-3680-3p, hsa-miR-6132, hsa-miR-6748-3p, hsa-miR-3163, hsa-miR-30c-2-3p,
hsa-miR-4774-5p, hsa-miR-1255a, hsa-miR-4298, hsa-miR-4744, hsa-miR-3194-3p, hsa-miR-3686, hsa-miR-106b-3p, hsa-miR-4447, hsa-miR-6882-5p, hsa-miR-197-5p, hsa-miR-664b-3p, hsa-miR-6776-5p, hsa-miR-7843-5p, hsa-miR-424-5p, hsa-miR-658, hsa-miR-517c-3p, hsa-miR-8076, hsa-miR-126-5p, hsa-miR-3116, hsa-miR-4438, hsa-miR-7110-3p, hsa-miR-639, hsa-miR-7109-5p, hsa-miR-1298-3p, hsa-miR-33b-3p,
hsa-miR-1301-5p, hsa-miR-3689b-5p, hsa-miR-147a, hsa-miR-8078, hsa-miR-4701-5p, hsa-miR-3651, hsa-miR-4698, hsa-miR-376b-5p, hsa-miR-224-3p, hsa-miR-892c-5p, hsa-miR-3180-5p, hsa-miR-6871-3p, hsa-miR-4499, hsa-miR-6885-3p, hsa-miR-1343-3p, hsa-miR-548w, hsa-miR-548ai, hsa-miR-6856-3p, hsa-miR-148b-5p, hsa-miR-7850-5p, hsa-miR-4466, hsa-miR-152-3p, hsa-miR-659-3p, hsa-miR-1260a, hsa-miR-616-5p,
hsa-miR-6501-3p, hsa-miR-502-5p, hsa-miR-5694, hsa-miR-1293, hsa-miR-6854-3p, hsa-miR-3937, hsa-miR-3936, hsa-miR-379-5p, hsa-miR-5684, hsa-miR-8080, hsa-miR-6812-3p, hsa-miR-2115-5p, hsa-miR-4797-5p, hsa-miR-6809-5p, hsa-miR-323b-5p, hsa-miR-4738-3p, hsa-miR-507, hsa-miR-496, hsa-miR-4656, hsa-miR-3191-5p, hsa-miR-509-3p, hsa-miR-3164, hsa-miR-331-3p, hsa-miR-371b-3p, hsa-miR-4763-5p,
hsa-miR-4639-5p, hsa-miR-6832-5p, hsa-miR-7159-5p, hsa-miR-1291, hsa-miR-5001-3p, hsa-miR-7515, hsa-miR-6130, hsa-miR-2054, hsa-miR-3129-5p, hsa-miR-30c-5p, hsa-miR-4784, hsa-miR-3194-5p, hsa-miR-7150, hsa-miR-548aw, hsa-miR-381-3p, hsa-miR-6853-3p, hsa-miR-1973, hsa-miR-7846-3p, hsa-miR-8054, hsa-miR-548ah-5p, hsa-miR-1271-5p, hsa-let-7d-3p, hsa-miR-22-3p, hsa-miR-3152-3p, hsa-miR-8067,
hsa-miR-6821-3p, hsa-miR-920, hsa-miR-6817-3p, hsa-miR-4518, hsa-miR-4662a-5p, hsa-miR-1261, hsa-miR-6789-5p, hsa-miR-4775, hsa-miR-8071, hsa-miR-4533, hsa-miR-5680, hsa-miR-545-5p, hsa-miR-522-5p, hsa-miR-6815-3p, hsa-miR-200a-3p, hsa-miR-6751-3p, hsa-miR-1224-5p, hsa-miR-1825, hsa-miR-378h, hsa-miR-6893-5p, hsa-miR-4460, hsa-miR-6764-3p, hsa-miR-2053, hsa-miR-6877-5p, hsa-miR-6884-5p,
hsa-miR-6799-5p, hsa-miR-1288-3p, hsa-miR-374b-5p, hsa-miR-802, hsa-miR-4310, hsa-miR-1912-3p, hsa-miR-4754, hsa-miR-4671-5p, hsa-miR-563, hsa-miR-548c-3p, hsa-miR-4284, hsa-miR-454-5p, hsa-miR-6839-5p, hsa-miR-4475, hsa-miR-4683, hsa-miR-583, hsa-miR-302c-3p, hsa-miR-19b-1-5p, hsa-miR-6786-3p, hsa-miR-433-5p, hsa-miR-584-3p, hsa-miR-1279, hsa-miR-2113, hsa-miR-548g-3p, hsa-miR-4778-3p,
hsa-miR-1976, hsa-miR-16-1-3p, hsa-miR-499a-5p, hsa-miR-653-3p, hsa-miR-551a, hsa-miR-4717-5p, hsa-miR-4687-5p, hsa-miR-484, hsa-miR-4264, hsa-miR-4756-5p, hsa-miR-205-5p, hsa-miR-6847-3p, hsa-miR-3151-5p, hsa-miR-508-3p, hsa-miR-1245b-5p, hsa-miR-4540, hsa-miR-4302, hsa-miR-6844, hsa-miR-1322, hsa-miR-7847-3p, hsa-miR-626, hsa-miR-380-3p, hsa-miR-7153-3p, hsa-miR-4779, hsa-miR-6867-5p,
hsa-miR-6741-3p, hsa-miR-642a-3p, hsa-miR-4802-3p, hsa-miR-6763-3p, hsa-miR-5047, hsa-miR-4524a-3p, hsa-miR-16-5p, hsa-miR-548ap-3p, hsa-miR-373-3p, hsa-miR-4758-5p, hsa-miR-6804-5p, hsa-miR-455-3p, hsa-miR-1298-5p, hsa-miR-4765, hsa-miR-505-5p, hsa-miR-548ah-3p, hsa-miR-6514-3p, hsa-miR-518c-3p, hsa-miR-4515, hsa-miR-1249-5p, hsa-miR-3685, hsa-miR-106a-3p, hsa-miR-3977, hsa-miR-490-3p, hsa-miR-3184-5p,
hsa-miR-3667-5p, hsa-miR-95-3p, hsa-miR-624-3p, hsa-miR-8063, hsa-miR-6785-3p, hsa-miR-3665, hsa-miR-6866-5p, hsa-miR-892b, hsa-miR-4473, hsa-miR-4734, hsa-miR-6768-5p, hsa-miR-323b-3p, hsa-miR-19b-2-5p, hsa-miR-296-3p, hsa-miR-5580-3p, hsa-miR-3143, hsa-miR-1281, hsa-miR-4325, hsa-miR-3664-3p, hsa-miR-4758-3p, hsa-miR-6835-5p, hsa-miR-432-5p, hsa-miR-134-5p, hsa-miR-571, hsa-miR-1913,
hsa-miR-1228-3p, hsa-miR-410-5p, hsa-miR-4787-5p, hsa-miR-4714-3p, hsa-miR-548aq-5p, hsa-miR-1265, hsa-miR-4457, hsa-miR-4716-3p, hsa-miR-129-1-3p, hsa-miR-653-5p, hsa-miR-4301, hsa-miR-6889-5p, hsa-miR-3135a, hsa-miR-629-5p, hsa-miR-513a-3p, hsa-miR-6780a-3p, hsa-miR-5189-3p, hsa-miR-4697-3p, hsa-miR-7974, hsa-miR-598-3p, hsa-miR-4731-5p, hsa-miR-4658, hsa-miR-512-5p, hsa-miR-1277-5p, hsa-miR-888-5p,
hsa-miR-365b-3p, hsa-miR-33a-3p, hsa-miR-548k, hsa-miR-3153, hsa-miR-548y, hsa-miR-302d-5p, hsa-miR-501-5p, hsa-miR-532-5p, hsa-miR-4770, hsa-miR-218-5p, hsa-miR-21-3p, hsa-miR-6779-5p, hsa-miR-593-5p, hsa-miR-29a-5p, hsa-miR-6877-3p, hsa-miR-1286, hsa-miR-4430, hsa-miR-4661-3p, hsa-miR-4270, hsa-miR-4796-3p, hsa-miR-4716-5p, hsa-miR-208b-3p, hsa-miR-339-3p, hsa-miR-548u, hsa-miR-4745-3p,
hsa-miR-8068, hsa-miR-409-5p, hsa-miR-3064-5p, hsa-miR-6512-5p, hsa-miR-6811-3p, hsa-miR-548au-3p, hsa-miR-5699-3p, hsa-miR-4787-3p, hsa-miR-615-5p, hsa-miR-1290, hsa-miR-223-5p, hsa-miR-3680-5p, hsa-miR-1251-5p, hsa-miR-6769b-3p, hsa-miR-615-3p, hsa-miR-711, hsa-miR-876-5p, hsa-miR-888-3p, hsa-miR-6083, hsa-miR-6864-5p, hsa-miR-6715b-5p, hsa-miR-6747-5p, hsa-miR-92a-1-5p, hsa-miR-4653-5p, hsa-miR-6883-5p,
hsa-miR-4535, hsa-miR-1184, hsa-miR-6753-5p, hsa-miR-548t-3p, hsa-miR-3927-5p, hsa-miR-655-5p, hsa-miR-412-3p, hsa-miR-605-3p, hsa-miR-342-3p, hsa-miR-3681-5p, hsa-miR-5693, hsa-miR-6849-3p, hsa-miR-3127-5p, hsa-miR-20a-3p, hsa-miR-130a-3p, hsa-miR-3150b-3p, hsa-miR-6823-3p, hsa-miR-4520-2-3p, hsa-miR-6824-5p, hsa-miR-4655-3p, hsa-miR-3121-3p, hsa-miR-200b-5p, hsa-miR-20b-3p, hsa-miR-4291, hsa-miR-4480,
hsa-miR-580-3p, hsa-miR-3925-3p, hsa-miR-548h-5p, hsa-miR-6502-5p, hsa-miR-3150b-5p, hsa-miR-4719, hsa-miR-616-3p, hsa-miR-4309, hsa-miR-760, hsa-miR-6717-5p, hsa-miR-377-3p, hsa-miR-3659, hsa-miR-140-5p, hsa-miR-1250-3p, hsa-miR-608, hsa-miR-1205, hsa-miR-512-3p, hsa-miR-548x-3p, hsa-miR-7158-5p, hsa-miR-3132, hsa-miR-206, hsa-miR-378j, hsa-miR-324-3p, hsa-miR-361-3p, hsa-miR-875-5p,
hsa-miR-3192-5p, hsa-miR-154-3p, hsa-miR-6830-5p, hsa-miR-6880-5p, hsa-miR-3622a-3p, hsa-miR-4704-3p, hsa-miR-4495, hsa-miR-500b-5p, hsa-miR-6719-3p, hsa-miR-4456, hsa-miR-6891-5p, hsa-miR-8082, hsa-miR-4999-3p, hsa-miR-7854-3p, hsa-miR-4504, hsa-miR-4753-5p, hsa-miR-1292-3p, hsa-miR-7856-5p, hsa-miR-186-5p, hsa-miR-7155-5p, hsa-miR-1202, hsa-miR-92b-5p, hsa-miR-196a-3p, hsa-miR-29b-1-5p, hsa-miR-548bb-3p,
hsa-miR-548f-3p, hsa-miR-648, hsa-miR-3662, hsa-miR-502-3p, hsa-miR-301b-5p, hsa-miR-3615, hsa-miR-144-5p, hsa-miR-519c-5p, hsa-miR-222-5p, hsa-miR-340-3p, hsa-miR-4726-3p, hsa-miR-663b, hsa-miR-8059, hsa-miR-7844-5p, hsa-miR-411-3p, hsa-miR-4503, hsa-miR-302b-5p, hsa-miR-6753-3p, hsa-miR-3115, hsa-miR-4529-5p, hsa-miR-187-3p, hsa-miR-1321, hsa-miR-506-5p, hsa-miR-6731-3p, hsa-miR-518c-5p
